microRNA set: glucagon secretion
Species: Homo sapiens
Database: miEAA, miRPathDB GO Biological process mature

microRNAs (1):
hsa-miR-9-5p
